Meckel syndrome
Homo sapiens, Rat Genome Database disease ontology annotations

A ciliopathy that is characterized by renal cystic dysplasia, occipital encephalocele, polydactyly (post axial), hepatic developmental defects, and pulmonary hypoplasia.

Identifier: DOID:0050778
Synonyms: Meckel Gruber syndrome; MKS
Parent terms: is a ciliopathy
Child terms with annotated genes: Meckel syndrome 9 (2); Meckel syndrome 10 (1); Meckel syndrome 11 (1); Meckel syndrome 12 (1); Meckel syndrome 1 (11); Meckel syndrome 2 (1); Meckel syndrome 3 (1); Meckel syndrome 4 (2); Meckel syndrome 5 (1); Meckel syndrome 6 (3); Meckel syndrome 7 (3); Meckel syndrome 8 (1); Meckel syndrome 14 (1); Meckel syndrome 13 (1)
Evidence codes: IAGP association of genotype and phenotype; ISS sequence or structural similarity

Genes annotated directly (15):
- B9D1 (B9 domain containing 1): IAGP from ClinVar PMID:17576681; IAGP from ClinVar PMID:21493627; IAGP from ClinVar PMID:25741868; 2 more
- B9D2 (B9 domain containing 2): IAGP from ClinVar PMID:25741868; IAGP from ClinVar PMID:28492532
- CC2D2A (coiled-coil and C2 domain containing 2A): IAGP from ClinVar; IAGP from ClinVar PMID:16199547; IAGP from ClinVar PMID:17576681; 14 more
- CEP290 (centrosomal protein 290): IAGP from ClinVar PMID:16199547; IAGP from ClinVar PMID:16682970; IAGP from ClinVar PMID:16682973; 9 more
- CEP55 (centrosomal protein 55): ISS from MouseDO
- EVC2 (EvC ciliary complex subunit 2): IAGP from ClinVar PMID:23169490
- KIAA0586 (KIAA0586): IAGP from ClinVar PMID:25741868
- MKS1 (MKS transition zone complex subunit 1): IAGP from ClinVar PMID:16415886; IAGP from ClinVar PMID:17397051; IAGP from ClinVar PMID:17576681; 8 more
- RPGRIP1L (RPGRIP1 like): IAGP from ClinVar PMID:16199547; IAGP from ClinVar PMID:17558407; IAGP from ClinVar PMID:17558409; 7 more
- TBC1D32 (TBC1 domain family member 32): ISS from MouseDO
- TCTN1 (tectonic family member 1): IAGP from ClinVar PMID:16199547; IAGP from ClinVar PMID:17576681; IAGP from ClinVar PMID:21725307; 2 more
- TCTN2 (tectonic family member 2): IAGP from ClinVar PMID:16199547; IAGP from ClinVar PMID:17576681; IAGP from ClinVar PMID:21462283; 3 more
- TMEM237 (transmembrane protein 237): IAGP from ClinVar PMID:25741868
- TMEM67 (transmembrane protein 67): IAGP from ClinVar PMID:16199547; IAGP from ClinVar PMID:17160906; IAGP from ClinVar PMID:17377820; 16 more
- TXNDC15 (thioredoxin domain containing 15): IAGP from ClinVar PMID:25741868; ISS from MouseDO

Genes annotated directly: IAGP from ClinVar (6):
- CCDC172 (coiled-coil domain containing 172)
- CEP295 (centrosomal protein 295)
- CIMIP2B (ciliary microtubule inner protein 2B)
- TMEM138 (transmembrane protein 138)
- TMEM17 (transmembrane protein 17)
- TTC6 (tetratricopeptide repeat domain 6)

Further genes annotated to more specific terms (10):
FTO, KIF14, LOC129937586, NPHP3, NPHP3-ACAD11, PRMT9, TMEM107, TMEM216, TMEM218, TMEM231
